infective endocarditis
Xenopus tropicalis, Alliance of Genome Resources disease annotations

An endocarditis that is characterized by inflammation of the endocardium caused by infectious agents.

Identifier: DOID:0060000
Synonyms: infective endocarditides
Parent terms: is a endocarditis; is a bacterial infectious disease; is a fungal infectious disease
Evidence codes: IEA electronic annotation

Associated genes (3):
- tlr6 (toll like receptor 6): implicated via orthology, IEA based on TLR6 (Hsa)
- XB5889249 (provisional ortholog of toll like receptor 1): implicated via orthology, IEA based on TLR6 (Hsa)
- tlr1 (toll-like receptor 1): implicated via orthology, IEA based on TLR6 (Hsa)
